Organism: Arabidopsis thaliana
Source: Gene Ontology annotations
Aspect: cellular component
Evidence codes: IBA biological aspect of ancestor; IEA electronic annotation; ISS sequence or structural similarity

Genes annotated directly (2):
- AT4G15165 (N-terminal nucleophile aminohydrolases (Ntn hydrolases) superfamily protein): part of, IEA; IBA
- PAD2 (proteasome alpha subunit D2): part of, IEA; ISS; IBA; ISS PMID:9611183

Genes annotated directly: part of, IEA; ISS; IBA (11):
AT1G79210, PAA1, PAA2, PAB1, PAC1, PAD1, PAE1, PAE2, PAF1, PAF2, PAG1

GO term: proteasome core complex, alpha-subunit complex
The proteasome core subcomplex that constitutes the two outer rings of the proteasome core complex. An example of this component is found in Mus musculus.
Identifier: GO:0019773
Parent terms: is a intracellular protein-containing complex; part of proteasome core complex
